PMC4348149 F1
Homo sapiens, Enrichr library PFOCR Pathways 2023

Study: PMC4348149
Set type: genes read from a pathway figure of a published paper
Resource: https://pfocr.wikipathways.org/

Genes (10):
AGO2, BRCA1, DDX17, DDX5, DGCR8, DROSHA, EGFR, MECP2, SNIP1, XPO5
